microRNA set: complement component C3b binding (GO:0001851)
Species: Homo sapiens
Database: miEAA, GO Annotations indirect mature

microRNAs (36):
hsa-miR-7110-3p, hsa-miR-181a-3p, hsa-miR-27a-3p, hsa-miR-146a-5p, hsa-miR-2116-3p, hsa-miR-29a-5p, hsa-miR-587, hsa-miR-484, hsa-miR-26b-5p, hsa-miR-335-5p, hsa-miR-4753-3p, hsa-miR-5585-3p, hsa-miR-183-5p, hsa-miR-6888-3p, hsa-miR-483-3p, hsa-miR-493-5p, hsa-miR-6873-3p, hsa-miR-3120-5p, hsa-miR-6777-3p, hsa-miR-6895-3p, hsa-miR-576-5p, hsa-miR-593-3p, hsa-miR-6833-3p, hsa-miR-6818-3p, hsa-miR-26a-5p,
hsa-miR-130b-5p, hsa-miR-7151-5p, hsa-miR-5571-5p, hsa-miR-5007-3p, hsa-miR-6809-3p, hsa-miR-4768-5p, hsa-miR-4258, hsa-miR-1304-3p, hsa-miR-27b-3p, hsa-miR-6817-3p, hsa-miR-3664-5p
